Organism: Arabidopsis thaliana
Source: Gene Ontology annotations
Aspect: cellular component
Evidence codes: IBA biological aspect of ancestor

Genes annotated directly (2):
- ATIM (timeless family protein): part of, IBA
- AT3G02820 (zinc knuckle (CCHC-type) family protein): part of, IBA

GO term: replication fork protection complex
A heterotrimeric replication-pausing complex conserved in eukaryotes and associated with the replication fork; the complex stabilizes stalled replication forks and is thought to be involved in coordinating leading- and lagging-strand synthesis and in replication checkpoint signaling. Required for maximal fork speed both in vivo and in vitro.
Identifier: GO:0031298
Synonyms: fork pausing complex; FPC
Parent terms: is a nuclear protein-containing complex; part of nuclear replication fork
